Gene list: p17
Species: Homo sapiens
Database: Harmonizome dataset GeneRIF Biological Term Annotations
Set type: biological term
Association: gene-biological term associations from literature-supported statements describing functions of genes
Measurement: association by literature curation

Genes (26):
- MIR133A1 (microRNA 133a-1)
- ARID5B (AT-rich interaction domain 5B)
- TNF (tumor necrosis factor)
- CCL3 (C-C motif chemokine ligand 3)
- SDC4 (syndecan 4)
- CD44 (CD44 molecule (IN blood group))
- UCP2 (uncoupling protein 2)
- CCL2 (C-C motif chemokine ligand 2)
- SERPIND1 (serpin family D member 1)
- EDNRB (endothelin receptor type B)
- MAPK3 (mitogen-activated protein kinase 3)
- MAPK1 (mitogen-activated protein kinase 1)
- SDC2 (syndecan 2)
- DSPP (dentin sialophosphoprotein)
- EDN1 (endothelin 1)
- HLA-A (major histocompatibility complex, class I, A)
- STAT1 (signal transducer and activator of transcription 1)
- IL2 (interleukin 2)
- BMP15 (bone morphogenetic protein 15)
- CREB1 (cAMP responsive element binding protein 1)
- MYC (MYC proto-oncogene, bHLH transcription factor)
- CXCR2 (C-X-C motif chemokine receptor 2)
- CXCR1 (C-X-C motif chemokine receptor 1)
- PTEN (phosphatase and tensin homolog)
- RUMY1 (regulator of UNG2 and MKLN1 interacting yippee protein 1)
- IL4 (interleukin 4)
